T-cell receptor beta constant 1 (TRBC1)
Therapeutic Target Database, clinical trial target

Gene: TRBC1
Synonyms: TCRBC1; BV05S1J2.2
Function: Alpha-beta T cell receptors are antigen specific receptors which are essential to the immune response and are present on the cell surface of T lymphocytes. Recognize peptide-major histocompatibility (MH) (pMH) complexes that are displayed by antigen presenting cells (APC), a prerequisite for efficient T cell adaptive immunity against pathogens. Binding of alpha-beta TR to pMH complex initiates TR-CD3 clustering on the cell surface and intracellular activation of LCK that phosphorylates the ITAM motifs of CD3G, CD3D, CD3E and CD247 enabling the recruitment of ZAP70. In turn, ZAP70 phosphorylates LAT, which recruits numerous signaling molecules to form the LAT signalosome. The LAT signalosome propagates signal branching to three major signaling pathways, the calcium, the mitogen-activated protein kinase (MAPK) kinase and the nuclear factor NF-kappa-B (NF-kB) pathways, leading to the mobilization of transcription factors that are critical for gene expression and essential for T cell growth and differentiation. The T cell repertoire is generated in the thymus, by V-(D)-J rearrangement. This repertoire is then shaped by intrathymic selection events to generate a peripheral T cell pool of self-MH restricted, non-autoaggressive T cells. Post-thymic interaction of alpha-beta TR with the pMH complexes shapes TR structural and functional avidity. Constant region of T cell receptor (TR) alpha chain.

Drugs by highest clinical status
Phase 1/2: TRBC1 (car-t-cell-therapy)
